# ALITRETIONINE

Organism: Homo sapiens
Source: DGIdb

Targets (6):
- RARA (retinoic acid receptor alpha): TdgClinicalTrial
- RARB (retinoic acid receptor beta): TdgClinicalTrial
- RARG (retinoic acid receptor gamma): TdgClinicalTrial
- RXRA (retinoid X receptor alpha): TdgClinicalTrial
- RXRB (retinoid X receptor beta): TdgClinicalTrial
- RXRG (retinoid X receptor gamma): TdgClinicalTrial
